# macular corneal dystrophy

Organism: Homo sapiens
Source: GenCC gene-disease validity submissions

Genes (1):
- CHST6 (carbohydrate sulfotransferase 6): strong (autosomal recessive, Labcorp Genetics (formerly Invitae)) PMID:14609920 PMID:14735064; supportive (autosomal recessive, Orphanet) PMID:11017086 PMID:19365571; definitive (autosomal recessive, G2P) PMID:8644739 PMID:11139648; definitive (autosomal recessive, ClinGen) PMID:11053262 PMID:19365571

Identifier: MONDO:0009020
